Organism: Homo sapiens
Source: Harmonizome dataset Pathway Commons Protein-Protein Interactions
Set type: interacting protein
Association: protein-protein associations from low-throughput or high-throughput protein-protein interaction data
Measurement: association by data aggregation

Genes (3):
- APP (amyloid beta precursor protein)
- HSPE1 (heat shock protein family E (Hsp10) member 1)
- UBC (ubiquitin C)

Gene set: MPI
mannose phosphate isomerase. Phosphomannose isomerase catalyzes the interconversion of fructose-6-phosphate and mannose-6-phosphate and plays a critical role in maintaining the supply of D-mannose derivatives, which are required for most glycosylation reactions. Mutations in the MPI gene were found in patients with carbohydrate-deficient glycoprotein syndrome, type Ib. Alternative splicing results in multiple transcript variants. [provided by RefSeq, Jan 2014] (NCBI Entrez Gene Database, 4351)
Link: http://www.ncbi.nlm.nih.gov/gene/4351
